GO0008408 3 5 exonuclease activity
Homo sapiens, miEAA, miRWalk GO mature

microRNAs (35):
- hsa-let-7d-5p
- hsa-let-7e-5p
- hsa-miR-1-3p
- hsa-miR-100-5p
- hsa-miR-103a-3p
- hsa-miR-1229-3p
- hsa-miR-124-3p
- hsa-miR-155-5p
- hsa-miR-16-5p
- hsa-miR-17-5p
- hsa-miR-183-5p
- hsa-miR-185-5p
- hsa-miR-192-5p
- hsa-miR-193b-3p
- hsa-miR-196a-5p
- hsa-miR-21-5p
- hsa-miR-210-3p
- hsa-miR-215-5p
- hsa-miR-222-3p
- hsa-miR-24-3p
- hsa-miR-26b-5p
- hsa-miR-30a-5p
- hsa-miR-30c-5p
- hsa-miR-324-5p
- hsa-miR-335-5p
- hsa-miR-340-5p
- hsa-miR-34a-5p
- hsa-miR-373-3p
- hsa-miR-375-3p
- hsa-miR-484
- hsa-miR-92b-3p
- hsa-miR-93-5p
- hsa-miR-935
- hsa-miR-943
- hsa-miR-99a-5p
